Gene list: st7
Species: Homo sapiens
Database: Harmonizome dataset GeneRIF Biological Term Annotations
Description: suppression of tumorigenicity 7. The gene for this product maps to a region on chromosome 7 identified as an autism-susceptibility locus. Mutation screening of the entire coding region in autistic individuals failed to identify phenotype-specific variants, suggesting that coding mutations for this gene are unlikely to be involved in the etiology of autism. The function of this gene product has not been determined. Transcript variants encoding different isoforms of this protein have been described. [provided by RefSeq, Jul 2008] (NCBI Entrez Gene Database, 7982)
Set type: biological term
Association: gene-biological term associations from literature-supported statements describing functions of genes
Measurement: association by literature curation

Genes (4):
ADAM33 LRP12 PRMT5 ST7
